Organism: Homo sapiens
Source: DISEASES (Jensen lab), knowledge channel; confidence from 1 to 5

Genes annotated directly (1):
- ALDOB (aldolase, fructose-bisphosphate B): confidence 5, MedlinePlus

Term: ICD10:E741
